Organism: Homo sapiens
Source: miEAA, miRPathDB Reactome mature

microRNAs (1):
hsa-miR-335-5p

microRNA set: O-linked glycosylation of mucins
